# Charcot-Marie-Tooth disease type 2Y

Organism: Homo sapiens
Source: Rat Genome Database disease ontology annotations
Evidence codes: IAGP association of genotype and phenotype

A Charcot-Marie-Tooth disease type 2 that has material basis in heterozygous mutation in the VCP gene on chromosome 9p13.

Genes annotated directly (1):
- VCP (valosin containing protein): IAGP from OMIM; IAGP from ClinVar PMID:19364651; IAGP from ClinVar PMID:23000505; 2 more

Identifier: DOID:0110168
Synonyms: autosomal dominant axonal Charcot-Marie-Tooth type 2Y; autosomal dominant Charcot-Marie-Tooth disease type 2 due to VCP mutation; CHARCOT-MARIE-TOOTH DISEASE, AXONAL, AUTOSOMAL DOMINANT, TYPE 2Y; Charcot-Marie-Tooth Disease, Axonal, Type 2Y; Charcot-Marie-Tooth neuropathy type 2Y; CMT2 due to VCP mutation
Parent terms: is a Charcot-Marie-Tooth disease type 2; is a autosomal dominant disease
